# blind uterine horn

Organism: Mus musculus
Source: Mouse Genome Informatics, Mammalian Phenotype annotations of single-gene genotypes

presence of a blind-ended segment or pouch at the junction of the uterine horn and the uterine body; the blind horn is typically distended by fluid

Genes whose perturbation gives this phenotype (1):
- Dh (dominant hemimelia): Dh/Dh

Identifier: MP:0009086
Synonyms: blind cornu uteri; blind metral horn; blind-ended uterine horn
Parent terms: is a abnormal uterine horn morphology
